# Negative Regulation of Nervous System Process (GO:0031645)

Organism: Homo sapiens
Source: Enrichr library GO Biological Process 2026
Set type: genes annotated to a Gene Ontology biological process
Resource: http://www.geneontology.org/

Genes (9):
- CCN3 (cellular communication network factor 3)
- EIF2AK3 (eukaryotic translation initiation factor 2 alpha kinase 3)
- GLRA1 (glycine receptor alpha 1)
- GRP (gastrin releasing peptide)
- JAM2 (junctional adhesion molecule 2)
- MRGPRX1 (MAS related GPR family member X1)
- TAC4 (tachykinin precursor 4)
- TMEM98 (transmembrane protein 98)
- TNFRSF21 (TNF receptor superfamily member 21)
